# positive regulation of cardiac vascular smooth muscle cell differentiation

Organism: Mus musculus
Source: Gene Ontology annotations
Aspect: biological process
Evidence codes: IEA electronic annotation; ISO sequence orthology

Any process that activates or increases the frequency, rate or extent of cardiac vascular smooth muscle cell differentiation.

Genes annotated directly (1):
- Gper1 (G protein-coupled estrogen receptor 1): involved in, IEA; ISO

Identifier: GO:2000724
Synonyms: positive regulation of heart vascular smooth muscle cell differentiation
Parent terms: is a positive regulation of vascular associated smooth muscle cell differentiation; is a positive regulation of cardiocyte differentiation; is a regulation of cardiac vascular smooth muscle cell differentiation
Regulates: positively regulates cardiac vascular smooth muscle cell differentiation
